Organism: Homo sapiens
Source: Harmonizome dataset COMPARTMENTS Curated Protein Localization Evidence Scores 2025
Set type: cellular component
Association: protein-cellular component associations by integrating evidence from manual literature curation
Measurement: association by literature curation

Genes (12):
SNRPD3, SNRPG, SNRPF, SNRPB, CLNS1A, PRMT5, PRMT1, WDR77, ERH, SNRPD2, SNRPE, FUT6

Gene list: Methylosome
A large (20 S) protein complex that possesses protein arginine methyltransferase activity and modifies specific arginines to dimethylarginines in the arginine- and glycine-rich domains of several spliceosomal Sm proteins, thereby targeting these proteins to the survival of motor neurons (SMN) complex for assembly into small nuclear ribonucleoprotein (snRNP) core particles. Proteins found in the methylosome include the methyltransferase JBP1 (PRMT5), pICln (CLNS1A), MEP50 (WDR77), and unmethylated forms of SM proteins that have RG domains. (Gene Ontology, GO_0034709)
Link: http://amigo.geneontology.org/amigo/term/GO:0034709
